GO term: restriction endodeoxyribonuclease activity
Species: Escherichia coli K-12
Database: Gene Ontology annotations
Description: Catalysis of endonucleolytic cleavage of DNA in a site-specific manner, resulting in double-strand breaks.
Identifier: GO:0015666
Synonyms: restriction endonuclease activity; restriction enzyme activity
Parent terms: is a DNA endonuclease activity; is a hydrolase activity, acting on ester bonds
Child terms with annotated genes: type I site-specific deoxyribonuclease activity (1); type IV site-specific deoxyribonuclease activity (2)
Aspect: molecular function
Evidence codes: IBA biological aspect of ancestor; IDA direct assay; IMP mutant phenotype

Genes annotated directly (2):
- McrB-S: enables, IDA PMID:2664457
- mrr (Type IV methyl-directed restriction enzyme EcoKMrr): enables, IMP PMID:3036779; IBA

Complexes and other annotated entities (1):
- McrBC 5-methylcytosine-specific restriction endonuclease complex: enables, IDA PMID:31296862

Further genes annotated to more specific terms (2):
- hsdR (type I restriction enzyme EcoKI endonuclease subunit)
- mcrC (Type IV methyl-directed restriction enzyme EcoKMcrBC subunit)
